Organism: Homo sapiens
Source: Human Phenotype Ontology gene annotations (part 3 of 6)

Genes with this phenotype in their diseases, continued:
- GDF6: multiple synostoses syndrome 4 (OMIM:617898); Klippel-Feil syndrome 1, autosomal dominant (OMIM:118100); isolated microphthalmia 4 (OMIM:613094); 1 more
- GDNF (glial cell derived neurotrophic factor): Hirschsprung disease, susceptibility to, 3 (OMIM:613711)
- GeneID:105259599: Silver-Russell Syndrome 1 (OMIM:180860); Beckwith-Wiedemann syndrome (OMIM:130650); Wilms Tumor 2 (OMIM:194071)
- GeneID:105804841: hypoplastic or aplastic tibia with polydactyly (OMIM:188740); polydactyly of a triphalangeal thumb (OMIM:174500)
- GeneID:136932118: congenital nongoitrous hypothyroidism 3 (OMIM:609893)
- GFAP: Alexander disease (OMIM:203450)
- GFI1: neutropenia, severe congenital, 2, autosomal dominant (OMIM:613107); Nonimmune Chronic Idiopathic Neutropenia, Adult (OMIM:607847)
- GFI1B: platelet-type bleeding disorder 17 (OMIM:187900)
- GH1: isolated growth hormone deficiency type II (OMIM:173100)
- GHR: hypercholesterolemia, familial, 1 (OMIM:143890); short stature due to partial GHR deficiency (OMIM:604271)
- GHRL: inherited obesity (OMIM:601665)
- GHSR: short stature due to GHSR deficiency (OMIM:615925)
- GIGYF2: Parkinson disease 11, autosomal dominant, susceptibility to (OMIM:607688)
- GIPC1: oculopharyngodistal myopathy 2 (OMIM:618940)
- GJA1: syndactyly type 3 (OMIM:186100); autosomal dominant palmoplantar keratoderma and congenital alopecia (OMIM:104100); erythrokeratodermia variabilis et progressiva 3 (OMIM:617525); 1 more
- GJA3: cataract 14 multiple types (OMIM:601885)
- GJA5 (gap junction protein alpha 5): atrial standstill 1 (OMIM:108770); chromosome 1q21.1 deletion syndrome (OMIM:612474); atrial fibrillation, familial, 11 (OMIM:614049)
- GJA8 (gap junction protein alpha 8): cataract 1 multiple types (OMIM:116200); chromosome 1q21.1 deletion syndrome (OMIM:612474)
- GJB2: keratoderma hereditarium mutilans (OMIM:124500); ichthyosis, hystrix-like, with hearing loss (OMIM:602540); Bart-Pumphrey syndrome (OMIM:149200); 3 more
- GJB3: autosomal dominant nonsyndromic hearing loss 2B (OMIM:612644); erythrokeratodermia variabilis et progressiva 1 (OMIM:133200)
- GJB4: erythrokeratodermia variabilis et progressiva 2 (OMIM:617524)
- GJB6: Clouston syndrome (OMIM:129500); autosomal dominant nonsyndromic hearing loss 3B (OMIM:612643)
- GJC2: lymphatic malformation 3 (OMIM:613480)
- GLI2: postaxial polydactyly-anterior pituitary anomalies-facial dysmorphism syndrome (OMIM:615849); holoprosencephaly 9 (OMIM:610829)
- GLI3: polydactyly, postaxial, type A1 (OMIM:174200, 20/20); Greig cephalopolysyndactyly syndrome (OMIM:175700); polysyndactyly 4 (OMIM:174700); 1 more
- GLMN: glomuvenous malformation (OMIM:138000)
- GLRA1: hyperekplexia 1 (OMIM:149400)
- GLS: infantile cataract, skin abnormalities, glutamate excess, and impaired intellectual development (OMIM:618339)
- GLUD1: hyperinsulinism-hyperammonemia syndrome (OMIM:606762)
- GLUL: developmental and epileptic encephalopathy 116 (OMIM:620806)
- GMNN: Meier-Gorlin syndrome 6 (OMIM:616835)
- GNA11: familial hypocalciuric hypercalcemia 2 (OMIM:145981, 20/20); autosomal dominant hypocalcemia 2 (OMIM:615361)
- GNAI1: neurodevelopmental disorder with hypotonia, impaired speech, and behavioral abnormalities (OMIM:619854)
- GNAI2 (G protein subunit alpha i2): ventricular tachycardia, familial (OMIM:192605)
- GNAI3: auriculocondylar syndrome 1 (OMIM:602483)
- GNAL: dystonia 25 (OMIM:615073)
- GNAO1: neurodevelopmental disorder with involuntary movements (OMIM:617493); developmental and epileptic encephalopathy, 17 (OMIM:615473)
- GNAQ: familial multiple nevi flammei (OMIM:163000)
- GNAS: pseudohypoparathyroidism type 1B (OMIM:603233); progressive osseous heteroplasia (OMIM:166350); pseudopseudohypoparathyroidism (OMIM:612463); 2 more
- GNAS-AS1 (GNAS antisense RNA 1): pseudohypoparathyroidism type 1B (OMIM:603233)
- GNAT1 (G protein subunit alpha transducin 1): congenital stationary night blindness autosomal dominant 3 (OMIM:610444)
- GNB1: intellectual developmental disorder, autosomal dominant 42 (OMIM:616973)
- GNB2: neurodevelopmental disorder with hypotonia and dysmorphic facies (OMIM:619503); sick sinus syndrome 4 (OMIM:619464)
- GNB4: Charcot-Marie-Tooth disease dominant intermediate F (OMIM:615185)
- GNE: sialuria (OMIM:269921)
- GP1BA: Bernard-Soulier syndrome, type A2, autosomal dominant (OMIM:153670); platelet-type von Willebrand disease (OMIM:177820)
- GPC3 (glypican 3): Wilms tumor 1 (OMIM:194070)
- GPC4: Wilms tumor 1 (OMIM:194070)
- GPD1L: Brugada syndrome 2 (OMIM:611777)
- GPD2: type 2 diabetes mellitus (OMIM:125853)
- GPHN (gephyrin): hyperekplexia 1 (OMIM:149400)
- GPR161: medulloblastoma (OMIM:155255)
- GPRC5B: megalencephalic leukoencephalopathy with subcortical cysts 3 (OMIM:620447)
- GREB1L: renal hypodysplasia/aplasia 3 (OMIM:617805); hearing loss, autosomal dominant 80 (OMIM:619274)
- GREM2 (gremlin 2, DAN family BMP antagonist): Selective Tooth Agenesis 9 (OMIM:617275)
- GRHL2 (grainyhead like transcription factor 2): corneal dystrophy, posterior polymorphous, 4 (OMIM:618031); autosomal dominant nonsyndromic hearing loss 28 (OMIM:608641)
- GRHL3: van der Woude syndrome 2 (OMIM:606713)
- GRIA1: intellectual developmental disorder, autosomal dominant 67 (OMIM:619927)
- GRIA2: neurodevelopmental disorder with language impairment and behavioral abnormalities (OMIM:618917)
- GRIA4 (glutamate ionotropic receptor AMPA type subunit 4): neurodevelopmental disorder with or without seizures and gait abnormalities (OMIM:617864)
- GRIK2: neurodevelopmental disorder with impaired language and ataxia and with or without seizures (OMIM:619580)
- GRIN1 (glutamate ionotropic receptor NMDA type subunit 1): neurodevelopmental disorder with or without hyperkinetic movements and seizures, autosomal dominant (OMIM:614254)
- GRIN2A (glutamate ionotropic receptor NMDA type subunit 2A): epilepsy, focal, with speech disorder and with or without impaired intellectual development (OMIM:245570)
- GRIN2B: intellectual developmental disorder, autosomal dominant 6, with or without seizures (OMIM:613970); developmental and epileptic encephalopathy, 27 (OMIM:616139)
- GRIN2D: developmental and epileptic encephalopathy, 46 (OMIM:617162)
- GRM1: spinocerebellar ataxia 44 (OMIM:617691)
- GRN: GRN-related frontotemporal lobar degeneration with Tdp43 inclusions (OMIM:607485)
- GSDME: autosomal dominant nonsyndromic hearing loss 5 (OMIM:600994)
- GSN (gelsolin): Finnish type amyloidosis (OMIM:105120)
- GUCA1A: cone dystrophy 3 (OMIM:602093)
- GUCA1B: retinitis pigmentosa 48 (OMIM:613827)
- GUCY2C (guanylate cyclase 2C): congenital diarrhea 6 (OMIM:614616)
- GUCY2D: choroidal sclerosis (OMIM:215500); cone-rod dystrophy 6 (OMIM:601777)
- H1-4: Rahman syndrome (OMIM:617537)
- H19: Wilms tumor 1 (OMIM:194070)
- H3-3A: Bryant-Li-Bhoj neurodevelopmental syndrome 1 (OMIM:619720)
- H3-3B: Bryant-Li-Bhoj neurodevelopmental syndrome 2 (OMIM:619721)
- H4C11: Tessadori-van Haaften neurodevelopmental syndrome 2 (OMIM:619759)
- H4C3: Tessadori-van Haaften neurodevelopmental syndrome 1 (OMIM:619758)
- H4C5: Tessadori-Van Haaften neurodevelopmental syndrome 3 (OMIM:619950)
- H4C9 (H4 clustered histone 9): Tessadori-Van Haaften neurodevelopmental syndrome 4 (OMIM:619951)
- HABP2: Thyroid Cancer, Nonmedullary, 5 (OMIM:616535); thrombophilia due to thrombin defect (OMIM:188050)
- HAGH: Glyoxalase II Deficiency (OMIM:614033)
- HAL: histidinemia (OMIM:235800)
- HARS1: autosomal dominant Charcot-Marie-Tooth disease type 2W (OMIM:616625)
- HBA1: Heinz body anemia (OMIM:140700); methemoglobinemia, alpha type (OMIM:617973); erythrocytosis, familial, 7 (OMIM:617981)
- HBA2: Heinz body anemia (OMIM:140700); erythrocytosis, familial, 7 (OMIM:617981)
- HBB: Heinz body anemia (OMIM:140700); dominant beta-thalassemia (OMIM:603902); delta beta-thalassemia (OMIM:141749); 2 more
- HBG1: delta beta-thalassemia (OMIM:141749)
- HBG2: cyanosis, transient neonatal (OMIM:613977); delta beta-thalassemia (OMIM:141749)
- HCK: autoinflammation with pulmonary and cutaneous vasculitis (OMIM:620296)
- HCN1: developmental and epileptic encephalopathy, 24 (OMIM:615871); generalized epilepsy with febrile seizures plus, type 10 (OMIM:618482)
- HCN2: familial febrile seizures 2 (OMIM:602477)
- HCN4: Idiopathic Generalized Epilepsy 18 (OMIM:619521); sick sinus syndrome 2, autosomal dominant (OMIM:163800)
- HCRT: narcolepsy 1 (OMIM:161400)
- HDAC4 (histone deacetylase 4): 2q37 microdeletion syndrome (OMIM:600430); neurodevelopmental disorder with central hypotonia and dysmorphic facies (OMIM:619797)
- HDAC9: auriculocondylar syndrome 4 (OMIM:620457)
- HDC: Tourette syndrome (OMIM:137580)
- HECW2: neurodevelopmental disorder with hypotonia, seizures, and absent language (OMIM:617268)
- HEPACAM: megalencephalic leukoencephalopathy with subcortical cysts 2B, remitting, with or without impaired intellectual development (OMIM:613926)
- HERC2: Prader-Willi syndrome (OMIM:176270)
- HESX1: septooptic dysplasia (OMIM:182230)
- HIVEP2: intellectual developmental disorder, autosomal dominant 43 (OMIM:616977)
- HK1: retinitis pigmentosa 79 (OMIM:617460); neurodevelopmental disorder with visual defects and brain anomalies (OMIM:618547)
- HLA-DQB1: inherited Creutzfeldt-Jakob disease (OMIM:123400)
- HLA-DRB1: sarcoidosis (OMIM:181000)
- HLA-G: inherited susceptibility to asthma (OMIM:600807)
- HMBS: acute intermittent porphyria (autosomal dominant) (OMIM:176000)
- HMCN1: age related macular degeneration 1 (OMIM:603075)
- HMGA1: type 2 diabetes mellitus (OMIM:125853)
- HMGA2: Silver-Russell syndrome 5 (OMIM:618908)
- HMMR: hereditary breast carcinoma (OMIM:114480)
- HNF1A: type 2 diabetes mellitus (OMIM:125853); familial hepatic adenoma (OMIM:142330); maturity-onset diabetes of the young type 3 (OMIM:600496)
- HNF1B: renal cysts and diabetes syndrome (OMIM:137920); type 2 diabetes mellitus (OMIM:125853)
- HNF4A: type 2 diabetes mellitus (OMIM:125853); maturity-onset diabetes of the young type 1 (OMIM:125850); Fanconi renotubular syndrome 4 with maturity-onset diabetes of the young (OMIM:616026)
- HNMT: inherited susceptibility to asthma (OMIM:600807)
- HNRNPA1: distal myopathy 3 (OMIM:610099); inclusion body myopathy with early-onset Paget disease with or without frontotemporal dementia 3 (OMIM:615424); amyotrophic lateral sclerosis type 20 (OMIM:615426)
- HNRNPA2B1: oculopharyngeal muscular dystrophy 2 (OMIM:620460); inclusion body myopathy with early-onset Paget disease with or without frontotemporal dementia 2 (OMIM:615422)
- HNRNPC: intellectual developmental disorder, autosomal dominant 74 (OMIM:620688)
- HNRNPDL: autosomal dominant limb-girdle muscular dystrophy type 1G (OMIM:609115)
- HNRNPH1 (heterogeneous nuclear ribonucleoprotein H1): neurodevelopmental disorder with craniofacial dysmorphism and skeletal defects (OMIM:620083)
- HNRNPK: Au-Kline syndrome (OMIM:616580)
- HNRNPR: neurodevelopmental disorder with dysmorphic facies and skeletal and brain abnormalities (OMIM:620073)
- HNRNPU: developmental and epileptic encephalopathy, 54 (OMIM:617391)
- HOMER2: autosomal dominant nonsyndromic hearing loss 68 (OMIM:616707)
- HOXA11: radioulnar synostosis with amegakaryocytic thrombocytopenia 1 (OMIM:605432)
- HOXA13: hand-foot-genital syndrome (OMIM:140000, 20/20); Guttmacher syndrome (OMIM:176305)
- HOXA2: bilateral microtia-deafness-cleft palate syndrome (OMIM:612290)
- HOXD10: congenital vertical talus (OMIM:192950)
- HOXD13: synpolydactyly type 1 (OMIM:186000); brachydactyly type E1 (OMIM:113300); syndactyly type 5 (OMIM:186300); 1 more
- HPD: hawkinsinuria (OMIM:140350)
- HRAS: Costello syndrome (OMIM:218040); urinary bladder cancer (OMIM:109800); thyroid cancer, nonmedullary, 2 (OMIM:188470)
- HRG: hereditary thrombophilia due to congenital histidine-rich (poly-L) glycoprotein deficiency (OMIM:613116)
- HRURF: hypotrichosis 4 (OMIM:146550)
- HS3ST6: angioedema, hereditary, 8 (OMIM:619367)
- HS6ST1: hypogonadotropic hypogonadism 15 with or without anosmia (OMIM:614880)
- HSD11B1: cortisone reductase deficiency 2 (OMIM:614662)
- HSF4: cataract 5 multiple types (OMIM:116800)
- HSPA9: autosomal dominant sideroblastic anemia (OMIM:182170)
- HSPB1: neuronopathy, distal hereditary motor, type 2B (OMIM:608634); Charcot-Marie-Tooth disease axonal type 2F (OMIM:606595)
- HSPB3: neuronopathy, distal hereditary motor, type 2C (OMIM:613376)
- HSPB8: myopathy, myofibrillar, 13, with rimmed vacuoles (OMIM:621078); Charcot-Marie-Tooth disease axonal type 2L (OMIM:608673); neuronopathy, distal hereditary motor, type 2A (OMIM:158590)
- HSPD1: hereditary spastic paraplegia 13 (OMIM:605280)
- HTR1A: menstrual cycle-dependent periodic fever (OMIM:614674)
- HTR2A: obsessive-compulsive disorder (OMIM:164230); schizophrenia (OMIM:181500)
- HTRA1: cerebral arteriopathy, autosomal dominant, with subcortical infarcts and leukoencephalopathy, type 2 (OMIM:616779)
- HTRA2: Parkinson's Disease 13 (OMIM:610297)
- HTT (huntingtin): Huntington disease (OMIM:143100)
- HYMAI: diabetes mellitus, transient neonatal, 1 (OMIM:601410)
- ICOS: immunodeficiency, common variable, 2 (OMIM:240500)
- IDH1: glioma susceptibility 1 (OMIM:137800)
- IDH2: d-2-hydroxyglutaric aciduria 2 (OMIM:613657)
- IFIH1: Aicardi-Goutieres syndrome 7 (OMIM:615846); Singleton-Merten syndrome 1 (OMIM:182250)
- IFITM5: osteogenesis imperfecta type 5 (OMIM:610967)
- IFNG: tuberous sclerosis 2 (OMIM:613254)
- IFNGR1: autosomal dominant mendelian susceptibility to mycobacterial diseases due to partial IFNgammaR1 deficiency (OMIM:615978)
- IFT140 (intraflagellar transport 140): polycystic kidney disease 9 (OMIM:621164)
- IGF1R (insulin like growth factor 1 receptor): growth delay due to insulin-like growth factor I resistance (OMIM:270450)
- IGF2: Silver-Russell syndrome 3 (OMIM:616489); Silver-Russell Syndrome 1 (OMIM:180860); Beckwith-Wiedemann syndrome (OMIM:130650); 1 more
- IGF2BP2: type 2 diabetes mellitus (OMIM:125853)
- IHH: brachydactyly type A1 (OMIM:112500)
- IKBKB (inhibitor of nuclear factor kappa B kinase subunit beta): immunodeficiency 15a (OMIM:618204)
- IKZF1: pancytopenia due to IKZF1 mutations (OMIM:616873)
- IKZF2: ICHAD syndrome (OMIM:621234); immunodysregulation with variable immunodeficiency and autoimmunity (OMIM:621233)
- IKZF3: immunodeficiency 84 (OMIM:619437)
- IKZF5: thrombocytopenia 7 (OMIM:619130)
- IL13: inherited susceptibility to asthma (OMIM:600807)
- IL17F: candidiasis, familial, 6 (OMIM:613956)
- IL17RD (interleukin 17 receptor D): hypogonadotropic hypogonadism 18 with or without anosmia (OMIM:615267)
- IL31RA: amyloidosis, primary localized cutaneous, 2 (OMIM:613955)
- IL6: type 2 diabetes mellitus (OMIM:125853); Kaposi sarcoma, susceptibility to (OMIM:148000)
- IL6ST: hyper-IgE recurrent infection syndrome 4A, autosomal dominant (OMIM:619752); immunodeficiency 94 with autoinflammation and dysmorphic facies (OMIM:619750)
- IMPDH1: retinitis pigmentosa 10 (OMIM:180105); Leber congenital amaurosis 11 (OMIM:613837)
- IMPG1: vitelliform macular dystrophy 4 (OMIM:616151); retinitis pigmentosa 91 (OMIM:153870)
- IMPG2 (interphotoreceptor matrix proteoglycan 2): vitelliform macular dystrophy 5 (OMIM:616152)
- INAVA: inflammatory bowel disease 29 (OMIM:618077)
- INF2: focal segmental glomerulosclerosis 5 (OMIM:613237); Charcot-Marie-Tooth disease dominant intermediate E (OMIM:614455)
- INS (insulin): type 1 diabetes mellitus 2 (OMIM:125852); maturity-onset diabetes of the young type 10 (OMIM:613370); hyperproinsulinemia (OMIM:616214); 1 more
- INSL3 (insulin like 3): cryptorchidism (OMIM:219050)
- INSR: hyperinsulinism due to INSR deficiency (OMIM:609968); insulin-resistance syndrome type A (OMIM:610549)
- IRF1: immunodeficiency 117 (OMIM:620668); lung cancer (OMIM:211980)
- IRF2BP2: immunodeficiency, common variable, 14 (OMIM:617765)
- IRF2BPL: neurodevelopmental disorder with regression, abnormal movements, loss of speech, and seizures (OMIM:618088)
- IRF3: encephalopathy, acute, infection-induced (herpes-specific), susceptibility to, 7 (OMIM:616532)
- IRF4: immunodeficiency 131 (OMIM:621097)
- IRF6: van der Woude syndrome 1 (OMIM:119300); orofacial cleft 6, susceptibility to (OMIM:608864); autosomal dominant popliteal pterygium syndrome (OMIM:119500)
- IRF8: Mendelian susceptibility to mycobacterial diseases due to partial IRF8 deficiency (OMIM:614893)
- IRS1: type 2 diabetes mellitus (OMIM:125853)
- IRS2 (insulin receptor substrate 2): type 2 diabetes mellitus (OMIM:125853)
- ITGA2B: platelet-type bleeding disorder 16 (OMIM:187800)
- ITGB3: bleeding disorder, platelet-type, 24 (OMIM:619271)
- ITM2B: retinal dystrophy with inner retinal dysfunction and ganglion cell anomalies (OMIM:616079); ITM2B-related cerebral amyloid angiopathy 2 (OMIM:117300); ABri amyloidosis (OMIM:176500)
- ITPR1 (inositol 1,4,5-trisphosphate receptor type 1): spinocerebellar ataxia type 15/16 (OMIM:606658); spinocerebellar ataxia type 29 (OMIM:117360); aniridia-cerebellar ataxia-intellectual disability syndrome (OMIM:206700)
- ITPR3: Charcot-Marie-Tooth disease, demyelinating, type 1J (OMIM:620111); immunodeficiency 133 (OMIM:621254)
- IVNS1ABP: immunodeficiency 70 (OMIM:618969)
- JAG1: Charcot-Marie-Tooth disease, axonal, Type 2HH (OMIM:619574); tetralogy of fallot (OMIM:187500); Alagille syndrome due to a JAG1 point mutation (OMIM:118450); 1 more
- JAK1: autoinflammation, immune dysregulation, and eosinophilia (OMIM:618999)
- JAK2: thrombocythemia 3 (OMIM:614521); primary familial polycythemia due to EPO receptor mutation (OMIM:133100); polycythemia vera (OMIM:263300); 1 more
- JAM2: basal ganglia calcification, idiopathic, 1 (OMIM:213600)
- JARID2: developmental delay with variable intellectual disability and dysmorphic facies (OMIM:620098)
- JPH1: Charcot-Marie-Tooth disease axonal type 2K (OMIM:607831)
- JPH2: hypertrophic cardiomyopathy 17 (OMIM:613873)
- JPH3: Huntington disease-like 2 (OMIM:606438)
- JUP: arrhythmogenic right ventricular dysplasia 12 (OMIM:611528)
- KANSL1 (KAT8 regulatory NSL complex subunit 1): Koolen-de Vries syndrome (OMIM:610443)
- KAT5: neurodevelopmental disorder with dysmorphic facies, sleep disturbance, and brain abnormalities (OMIM:619103)
- KAT6A: autosomal dominant intellectual disability-craniofacial anomalies-cardiac defects syndrome (OMIM:616268)
- KAT6B: genitopatellar syndrome (OMIM:606170); blepharophimosis - intellectual disability syndrome, SBBYS type (OMIM:603736)
- KAT8: Li-Ghorbani-Weisz-Hubshman syndrome (OMIM:618974)
- KBTBD13: nemaline myopathy 6 (OMIM:609273)
- KCNA1: episodic ataxia type 1 (OMIM:160120)
- KCNA2: developmental and epileptic encephalopathy, 32 (OMIM:616366)
- KCNA5: atrial fibrillation, familial, 7 (OMIM:612240)
- KCNB1 (potassium voltage-gated channel subfamily B member 1): developmental and epileptic encephalopathy, 26 (OMIM:616056)
- KCNC1: progressive myoclonic epilepsy type 7 (OMIM:616187)
- KCNC2 (potassium voltage-gated channel subfamily C member 2): developmental and epileptic encephalopathy 103 (OMIM:619913)
- KCNC3: spinocerebellar ataxia type 13 (OMIM:605259)
- KCND3: Brugada syndrome 9 (OMIM:616399); spinocerebellar ataxia type 19/22 (OMIM:607346)
- KCNE1: long QT syndrome 5 (OMIM:613695)
- KCNE2: familial atrial fibrillation 4 (OMIM:611493); long QT syndrome 6 (OMIM:613693)
- KCNE3: Brugada syndrome 6 (OMIM:613119)
- KCNH1: Zimmermann-Laband syndrome 1 (OMIM:135500); Temple-Baraitser syndrome (OMIM:611816)
- KCNH2: long QT syndrome 2 (OMIM:613688); short QT syndrome type 1 (OMIM:609620)
- KCNH5: developmental and epileptic encephalopathy 112 (OMIM:620537)
- KCNJ11: type 2 diabetes mellitus (OMIM:125853); maturity-onset diabetes of the young type 13 (OMIM:616329); diabetes mellitus, permanent neonatal 2 (OMIM:618856); 1 more
- KCNJ13: snowflake vitreoretinal degeneration (OMIM:193230)
- KCNJ18 (potassium inwardly rectifying channel subfamily J member 18): thyrotoxic periodic paralysis, susceptibility to, 2 (OMIM:613239)
- KCNJ2: atrial fibrillation, familial, 9 (OMIM:613980); short QT syndrome type 3 (OMIM:609622); Andersen-Tawil syndrome (OMIM:170390)
- KCNJ5: long QT syndrome 13 (OMIM:613485); familial hyperaldosteronism type III (OMIM:613677)
- KCNJ6: Keppen-Lubinsky syndrome (OMIM:614098)
- KCNK18: migraine, with or without aura, susceptibility to, 13 (OMIM:613656)
- KCNK3: developmental delay with sleep apnea (OMIM:621402); pulmonary hypertension, primary, 4 (OMIM:615344)
- KCNK4: facial dysmorphism, hypertrichosis, epilepsy, intellectual/developmental delay, and gingival overgrowth syndrome (OMIM:618381)
- KCNK9: Birk-Barel syndrome (OMIM:612292)
- KCNMA1: generalized epilepsy-paroxysmal dyskinesia syndrome (OMIM:609446); Liang-Wang syndrome (OMIM:618729); Idiopathic Generalized Epilepsy 16 (OMIM:618596)
- KCNMB1: Diastolic Hypertension, Resistance to (OMIM:608622)
- KCNN2: myoclonic dystonia 34 (OMIM:619724); neurodevelopmental disorder with or without variable movement or behavioral abnormalities (OMIM:619725)
- KCNN3: Zimmermann-Laband syndrome 3 (OMIM:618658)
- KCNN4: dehydrated hereditary stomatocytosis 2 (OMIM:616689)
- KCNQ1: atrial fibrillation, familial, 3 (OMIM:607554); Beckwith-Wiedemann syndrome (OMIM:130650); long QT syndrome 1 (OMIM:192500); 1 more
- KCNQ1OT1: Beckwith-Wiedemann syndrome (OMIM:130650)
- KCNQ2: developmental and epileptic encephalopathy, 7 (OMIM:613720); seizures, benign familial neonatal, 1 (OMIM:121200)
- KCNQ3: seizures, benign familial neonatal, 2 (OMIM:121201)
- KCNQ4: autosomal dominant nonsyndromic hearing loss 2A (OMIM:600101)
- KCNQ5 (potassium voltage-gated channel subfamily Q member 5): intellectual developmental disorder, autosomal dominant 46 (OMIM:617601)
- KCNT1: autosomal dominant nocturnal frontal lobe epilepsy 5 (OMIM:615005); developmental and epileptic encephalopathy, 14 (OMIM:614959)
- KCNT2: developmental and epileptic encephalopathy, 57 (OMIM:617771)
- KCTD1: scalp-ear-nipple syndrome (OMIM:181270); dental radicular dysplasia (OMIM:621434)
- KCTD17: myoclonic dystonia 26 (OMIM:616398)
- KDF1: ectodermal dysplasia 12, hypohidrotic/hair/tooth/nail type (OMIM:617337)
- KDM1A: ACTH-independent Macronodular Adrenal Hyperplasia 3 (OMIM:620990); palatal anomalies-widely spaced teeth-facial dysmorphism-developmental delay syndrome (OMIM:616728)
- KDM2B: neurodevelopmental disorder with congenital cardiac defects and variable renal and ocular abnormalities (OMIM:621474)
- KDM3B: Diets-Jongmans syndrome (OMIM:618846)
- KDM4B: intellectual developmental disorder, autosomal dominant 65 (OMIM:619320)
- KDM5A: El Hayek-Chahrour neurodevelopmental disorder (OMIM:620820)
- KDM6A: Kabuki syndrome 1 (OMIM:147920)
- KDM6B: neurodevelopmental disorder with coarse facies and mild distal skeletal abnormalities (OMIM:618505)
- KDR: capillary infantile hemangioma (OMIM:602089)
- KIDINS220: spastic paraplegia, intellectual disability, nystagmus, and obesity (OMIM:617296)
- KIF11: microcephaly with or without chorioretinopathy, lymphedema, or impaired intellectual development (OMIM:152950)
- KIF1A: spastic paraplegia 30A, autosomal dominant (OMIM:610357); intellectual disability, autosomal dominant 9 (OMIM:614255)
- KIF1B: Charcot-Marie-Tooth disease type 2A1 (OMIM:118210); pheochromocytoma (OMIM:171300); neuroblastoma, susceptibility to, 1 (OMIM:256700)
- KIF21A: congenital fibrosis of extraocular muscles type 1 (OMIM:135700)
- KIF22 (kinesin family member 22): spondyloepimetaphyseal dysplasia with multiple dislocations (OMIM:603546)
- KIF23: congenital dyserythropoietic anemia type 3 (OMIM:105600)
- KIF2A: complex cortical dysplasia with other brain malformations 3 (OMIM:615411)
- KIF3B: retinitis pigmentosa 89 (OMIM:618955)
- KIF5A: hereditary spastic paraplegia 10 (OMIM:604187); myoclonus, intractable, neonatal (OMIM:617235); amyotrophic lateral sclerosis, susceptibility to, 25 (OMIM:617921)
- KIF5C: complex cortical dysplasia with other brain malformations 2 (OMIM:615282)
- KISS1R: central precocious puberty 1 (OMIM:176400)
- KIT (KIT proto-oncogene, receptor tyrosine kinase): gastrointestinal stromal tumor (OMIM:606764); cutaneous mastocytosis (OMIM:154800); piebaldism (OMIM:172800); 1 more
- KITLG: hyperpigmentation with or without hypopigmentation, familial progressive (OMIM:145250); autosomal dominant nonsyndromic hearing loss 69 (OMIM:616697)
- KLF1: anemia, congenital dyserythropoietic, type IVa (OMIM:613673); (OMIM:613566)
- KLF11: maturity-onset diabetes of the young type 7 (OMIM:610508)
- KLF13: chromosome 15q13.3 microdeletion syndrome (OMIM:612001)
- KLF6: familial prostate carcinoma (OMIM:176807)
- KLHL10: spermatogenic failure 11 (OMIM:615081)
- KLHL20: neurodevelopmental disorder with early-onset seizures, facial dysmorphism, and behavioral abnormalities (OMIM:621390)
- KLHL24 (kelch like family member 24): epidermolysis bullosa simplex 6, generalized, with scarring and hair loss (OMIM:617294)
- KLHL3: pseudohypoaldosteronism type 2D (OMIM:614495)
- KLHL7: retinitis pigmentosa 42 (OMIM:612943)
- KLK11: ichthyosis with erythrokeratoderma (OMIM:620507)
- KMT2A: Wiedemann-Steiner syndrome (OMIM:605130)
- KMT2B: intellectual developmental disorder, autosomal dominant 68 (OMIM:619934); dystonia 28, childhood-onset (OMIM:617284)
- KMT2C: Kleefstra syndrome 2 (OMIM:617768)
- KMT2D (lysine methyltransferase 2D): choanal atresia-athelia-hypothyroidism-delayed puberty-short stature syndrome (OMIM:620186); Kabuki syndrome 1 (OMIM:147920)
- KMT2E: O'Donnell-Luria-Rodan syndrome (OMIM:618512)
- KMT5B: intellectual developmental disorder, autosomal dominant 51 (OMIM:617788)
- KNG1: angioedema, hereditary, 6 (OMIM:619363)
- KPNA3: spastic paraplegia 88, autosomal dominant (OMIM:620106)
- KRAS: cardiofaciocutaneous syndrome 2 (OMIM:615278); hereditary breast carcinoma (OMIM:114480); urinary bladder cancer (OMIM:109800); 6 more
- KRIT1: cerebral cavernous malformation 1 (OMIM:116860)
- KRT1: keratosis palmoplantaris striata 3 (OMIM:607654); epidermolytic ichthyosis (OMIM:113800); diffuse nonepidermolytic palmoplantar keratoderma (OMIM:600962); 3 more
- KRT10: ichthyosis, annular epidermolytic 1 (OMIM:607602); congenital reticular ichthyosiform erythroderma (OMIM:609165); epidermolytic hyperkeratosis 2A, autosomal dominant (OMIM:620150); 1 more
- KRT12: corneal dystrophy, Meesmann, 1 (OMIM:122100)
- KRT13: white sponge nevus 2 (OMIM:615785)
- KRT14: epidermolysis bullosa simplex 1C, localized (OMIM:131800); epidermolysis bullosa simplex 1A, generalized severe (OMIM:131760); Naegeli-Franceschetti-Jadassohn syndrome (OMIM:161000); 2 more
- KRT16: palmoplantar keratoderma, nonepidermolytic, focal 1 (OMIM:613000); pachyonychia congenita 1 (OMIM:167200)
- KRT17: sebocystomatosis (OMIM:184500); pachyonychia congenita 2 (OMIM:167210)
- KRT2 (keratin 2): superficial epidermolytic ichthyosis (OMIM:146800)
- KRT3: corneal dystrophy, Meesmann, 2 (OMIM:618767)
- KRT4: white sponge nevus 1 (OMIM:193900)
- KRT5: Epidermolysis Bullosa Simplex 2E with Migratory Circinate Erythema (OMIM:609352); Generalized Severe Epidermolysis Bullosa Simplex 2A (OMIM:619555); epidermolysis bullosa simplex 2B, generalized intermediate (OMIM:619588); 4 more
- KRT6A: pachyonychia congenita 3 (OMIM:615726); pachyonychia congenita 1 (OMIM:167200)
- KRT6B: pachyonychia congenita 4 (OMIM:615728); pachyonychia congenita 2 (OMIM:167210)
- KRT6C: palmoplantar keratoderma, nonepidermolytic, focal or diffuse (OMIM:615735)
- KRT71: hypotrichosis 13 (OMIM:615896)
- KRT74: hypotrichosis 3 (OMIM:613981); autosomal dominant wooly hair (OMIM:194300)
- KRT81: monilethrix 2 (OMIM:621169)
- KRT83: monilethrix-3 (OMIM:621170)
- KRT86: monilethrix-1 (OMIM:158000)
- KRT9: epidermolytic palmoplantar keratoderma, 1 (OMIM:144200)
- LAMA4: dilated cardiomyopathy 1JJ (OMIM:615235)
- LAMB1: adult-onset leukoencephalopathy without lacunae (OMIM:621424)
- LAMB3: amelogenesis imperfecta type 1A (OMIM:104530)
- LBR: Reynolds Syndrome (OMIM:613471); Pelger-Huet anomaly (OMIM:169400)
- LDB3: dilated cardiomyopathy 1C (OMIM:601493); myofibrillar myopathy 4 (OMIM:609452)
- LDLR: hypercholesterolemia, familial, 1 (OMIM:143890)
- LEF1: Ectodermal dysplasia 17 with or without limb malformations (OMIM:621224)
- LEMD2 (LEM domain nuclear envelope protein 2): Marbach-Rustad progeroid syndrome (OMIM:619322)
- LEMD3: Buschke-Ollendorff syndrome (OMIM:166700)
- LETM1: Wolf-Hirschhorn syndrome (OMIM:194190)
- LGI1: epilepsy, familial temporal lobe, 1 (OMIM:600512)
- LGR4: delayed puberty, self-limited (OMIM:619613)
- LHX4: short stature-pituitary and cerebellar defects-small sella turcica syndrome (OMIM:262700)
- LIM2: cataract 19 multiple types (OMIM:615277)
- LIPC: type 2 diabetes mellitus (OMIM:125853)
- LITAF: Charcot-Marie-Tooth disease type 1C (OMIM:601098)
- LMAN2L: intellectual developmental disorder, autosomal dominant 69 (OMIM:617863)
- LMBR1: syndactyly type 4 (OMIM:186200); laurin-Sandrow syndrome (OMIM:135750); triphalangeal thumb-polysyndactyly syndrome (OMIM:190605)
- LMBRD2: developmental delay with variable neurologic and brain abnormalities (OMIM:619694)
- LMNA: Hutchinson-Gilford progeria syndrome (OMIM:176670); heart-hand syndrome, Slovenian type (OMIM:610140); congenital muscular dystrophy due to LMNA mutation (OMIM:613205); 5 more
- LMNB1: microcephaly 26, primary, autosomal dominant (OMIM:619179)
- LMNB2: lipodystrophy, partial, acquired, susceptibility to (OMIM:608709); microcephaly 27, primary, autosomal dominant (OMIM:619180)

Phenotype: Autosomal dominant inheritance
A mode of inheritance that is observed for traits related to a gene encoded on one of the autosomes (i.e., the human chromosomes 1-22) in which a trait manifests in heterozygotes. In the context of medical genetics, an autosomal dominant disorder is caused when a single copy of the mutant allele is present. Males and females are affected equally, and can both transmit the disorder with a risk of 50% for each child of inheriting the mutant allele.
Identifier: HP:0000006
Synonyms: Autosomal dominant; monoallelic_autosomal
Parent terms: is a Mendelian inheritance
